photoreceptor activity
Homo sapiens, Gene Ontology annotations

The function of absorbing and responding to incidental electromagnetic radiation, particularly visible light. The response may involve a change in conformation.

Identifier: GO:0009881
Parent terms: is a signaling receptor activity
Child terms with annotated genes: G protein-coupled photoreceptor activity (15); blue light photoreceptor activity (2)
Aspect: molecular function
Evidence codes: IMP mutant phenotype; NAS non-traceable author statement; TAS traceable author statement

Genes annotated directly (3):
- OPN3 (opsin 3): enables, NAS PMID:10234000
- OPN1LW (opsin 1, long wave sensitive): enables, IMP PMID:8185948; TAS PMID:9860863
- OPN1MW (opsin 1, medium wave sensitive): enables, TAS PMID:1302020; IMP PMID:8185948

Further genes annotated to more specific terms (14):
- OPN5 (opsin 5)
- ELOVL4 (ELOVL fatty acid elongase 4)
- GPR88 (G protein-coupled receptor 88)
- GNAT2 (G protein subunit alpha transducin 2)
- OPN1SW (opsin 1, short wave sensitive)
- OPN1MW3 (opsin 1, medium wave sensitive 3)
- RHO (rhodopsin)
- GPR52 (G protein-coupled receptor 52)
- RRH (retinal pigment epithelium-derived rhodopsin homolog)
- OPN4 (opsin 4)
- RGR (retinal G protein coupled receptor)
- CRY1 (cryptochrome circadian regulator 1)
- CRY2 (cryptochrome circadian regulator 2)
- OPN1MW2 (opsin 1, medium wave sensitive 2)
